Organism: Drosophila melanogaster
Source: FlyBase phenotype annotations (phenotypic class, or the anatomical structure affected)
Aspect: phenotypic class

Genes whose perturbation gives this phenotype (24):
- bi (bifid): bi<omb-1> PMID:1556634; bi<omb-1>
- cac (cacophony): cac<L13> (recessive) PMID:9649530; cac<P73> (recessive) PMID:9649530; cac<L-20> (recessive) PMID:9649530; 4 more
- CadN (Cadherin-N): CadN<B11> (somatic clone) PMID:11395005; CadN<M19> (somatic clone) PMID:11395005; CadN<405> (somatic clone) PMID:11683994; 6 more
- CarT (Carcinine transporter): CarT<Del> (adult stage) PMID:26923590
- Csp (Cysteine string protein): Csp<U1w> (recessive) PMID:9799436
- dnc (dunce): Pde4<dnc-1> (adult stage) PMID:17363675
- e (ebony): e<AFA> (recessive) PMID:9852943
- ebo (ellipsoid body open): ebo<1041> PMID:18161592; ebo<ebo-KS263> PMID:18161592; ebo<678> PMID:18161592
- Ekar (Eye-enriched kainate receptor): Ekar<MB00001> (conditional) PMID:25831426
- Hdc (Histidine decarboxylase): Hdc<JK910> (adult stage) PMID:26923590
- hypoC (hypoactive C): hypoC<1> PMID:17248760
- Ih (I[[h]] channel): Ih<f03355> PMID:25831426
- Lar (Leukocyte-antigen-related-like): Lar<451> (somatic clone) PMID:11683994; Lar<2127> (somatic clone) PMID:11683994; Lar<C12> (somatic clone) PMID:11683994
- ninaE (neither inactivation nor afterpotential E): ninaE<17> (adult stage) PMID:19303299
- nonA (no on or off transient A): nonA<9> PMID:11156995; nonA<9> PMID:11514445
- norpA (no receptor potential A): norpA<EE5> PMID:11683994
- P37 (P37): P37<1>
- P43 (P43): P43<1>
- P48 (P48): P48<1>
- rol (reduced optic lobes): rol<1>
- rut (rutabaga): Adcy1<rut-2080> (adult stage) PMID:17363675
- Syn (Synapsin): Syn<97> PMID:15255973
- t (tan): t<7>
- vam (vacuolar medulla): vam<KS74>

Phenotype: abnormal optomotor response
Phenotype that is any abnormality in optomotor response: a motor response during flight or walking that serves to stabilize both image formation on the retina and locomotor course.
Identifier: FBcv:0000412
Synonyms: optomotor behaviour defective; optomotor response defective
Parent terms: is a abnormal visual behavior
